negative regulation of calcium ion import (GO:0090281)
Homo sapiens, miEAA, GO Annotations indirect mature

microRNAs (81):
- hsa-let-7b-5p
- hsa-miR-106a-5p
- hsa-miR-106b-5p
- hsa-miR-1229-3p
- hsa-miR-1260b
- hsa-miR-1277-5p
- hsa-miR-129-1-3p
- hsa-miR-129-2-3p
- hsa-miR-130b-5p
- hsa-miR-141-5p
- hsa-miR-155-5p
- hsa-miR-16-5p
- hsa-miR-17-5p
- hsa-miR-186-5p
- hsa-miR-187-5p
- hsa-miR-193b-3p
- hsa-miR-20a-5p
- hsa-miR-20b-5p
- hsa-miR-26b-5p
- hsa-miR-27a-3p
- hsa-miR-3133
- hsa-miR-3183
- hsa-miR-3191-5p
- hsa-miR-33a-5p
- hsa-miR-33b-5p
- hsa-miR-3609
- hsa-miR-3611
- hsa-miR-421
- hsa-miR-4501
- hsa-miR-4506
- hsa-miR-452-3p
- hsa-miR-4524b-3p
- hsa-miR-4666a-5p
- hsa-miR-4712-3p
- hsa-miR-4723-3p
- hsa-miR-4753-3p
- hsa-miR-4768-5p
- hsa-miR-493-3p
- hsa-miR-496
- hsa-miR-497-3p
- hsa-miR-511-5p
- hsa-miR-519a-3p
- hsa-miR-519b-3p
- hsa-miR-519c-3p
- hsa-miR-519d-3p
- hsa-miR-526b-3p
- hsa-miR-548aa
- hsa-miR-548ac
- hsa-miR-548ah-5p
- hsa-miR-548ap-3p
- hsa-miR-548bb-3p
- hsa-miR-548d-3p
- hsa-miR-548h-3p
- hsa-miR-548m
- hsa-miR-548t-3p
- hsa-miR-548z
- hsa-miR-5571-5p
- hsa-miR-5692a
- hsa-miR-586
- hsa-miR-615-3p
- hsa-miR-6504-3p
- hsa-miR-6728-3p
- hsa-miR-6735-3p
- hsa-miR-6744-5p
- hsa-miR-6769b-3p
- hsa-miR-6776-3p
- hsa-miR-6780a-3p
- hsa-miR-6793-3p
- hsa-miR-6830-3p
- hsa-miR-6832-3p
- hsa-miR-6833-3p
- hsa-miR-6856-3p
- hsa-miR-6870-3p
- hsa-miR-6873-3p
- hsa-miR-6878-3p
- hsa-miR-6881-3p
- hsa-miR-7111-3p
- hsa-miR-7705
- hsa-miR-888-5p
- hsa-miR-93-5p
- hsa-miR-942-5p
